Disease: visual impairment and progressive phthisis bulbi
Species: Rattus norvegicus
Database: Rat Genome Database disease ontology annotations
Description: An eye disease that is characterized by poor vision at birth, with development of bilateral phthisis by adulthood and that has material basis in homozygous mutation in the MARK3 gene on chromosome 14q3.
Identifier: DOID:0070356
Synonyms: MARK3-RELATED CONDITION; VIPB
Parent terms: is a autosomal recessive disease; is a Vision Disorders
Evidence codes: ISO sequence orthology

Genes annotated directly (1):
- Mark3 (microtubule affinity regulating kinase 3): ISO from OMIM; ISO from ClinVar PMID:25741868
